Organism: Mus musculus
Source: miEAA, GO Annotations indirect mature

microRNAs (1):
- mmu-miR-34b-5p

microRNA set: regulation of phosphatidylethanolamine metabolic process (GO:0150175)
